# PRSS16

Organism: Homo sapiens
Source: miEAA, miRTarBase mature

microRNAs (22):
hsa-miR-122-5p, hsa-miR-1236-5p, hsa-miR-26b-5p, hsa-miR-28-5p, hsa-miR-3125, hsa-miR-3135b, hsa-miR-3139, hsa-miR-3153, hsa-miR-3916, hsa-miR-4311, hsa-miR-4487, hsa-miR-504-3p, hsa-miR-5197-3p, hsa-miR-542-3p, hsa-miR-6077, hsa-miR-6733-5p, hsa-miR-6739-5p, hsa-miR-6758-5p, hsa-miR-6783-5p, hsa-miR-6856-5p, hsa-miR-6859-5p, hsa-miR-708-5p
